GO term: transepithelial chloride transport
Species: Bos taurus
Database: Gene Ontology annotations
Description: The directed movement of chloride ions from one side of an epithelium to the other.
Identifier: GO:0030321
Parent terms: is a chloride transport; is a transepithelial transport
Aspect: biological process
Evidence codes: IBA biological aspect of ancestor; IEA electronic annotation

Genes annotated directly (3):
- CLCN7 (chloride voltage-gated channel 7): involved in, IBA
- P2RY4 (pyrimidinergic receptor P2Y4): involved in, IEA
- SLC12A2 (solute carrier family 12 member 2): involved in, IEA
